Sphingolipid catabolism
Rattus norvegicus, Reactome, Enrichment Map gene sets

Identifier: 10185555
Note: members projected from human orthologs

Genes (12):
Acer1, Acer2, Acer3, Aldh3a2, Aldh3b1, Aldh3b2, Plpp1, Plpp2, Plpp3, Sgpl1, Sgpp1, Sgpp2
